ureter
Homo sapiens, Harmonizome dataset TISSUES Text-mining Tissue Protein Expression Evidence Scores

The tube that carries urine from the kidney to the bladder. (BRENDA Tissue and Enzyme Source Ontology, BTO_0001409)

Set type: tissue
Association: protein-tissue associations from automated text-mining of biomedical literature
Measurement: association by text-mining

Genes (266):
STING1, CHRM3, ZNF135, UPK3A, PAX2, TSHZ3, TBX18, MSH2, CHRM4, MLH1, TAC1, SLC12A3, GDNF, CALCA, COL26A1, STK10, P2RX3, BMP4, KRT20, SCIN, HOXB7, WNT11, UPK2, REN, MSH6,
TP53, KRT7, KNG1, HCN3, NPS, PIDD1, UPK1A, RPS26P6, NPY, PMS2, TGFB1, WNT9B, SMUG1, ALDH8A1, VIP, RET, WT1, KLHL27, PAX8, UPK1B, MYOCD, PPARGC1B, GREM1, P2RX2, ALB,
KLK3, AQP3, MEOX2, TH, SHH, TACR2, IRAK1BP1, SPRY1, HNF1B, ROBO2, ACE, SIX1, EYA1, MYH11, IFT140, FAF2, MMRN2, KCNIP4, FGFR2, GPANK1, FOXD2, WNT7B, ACHE, HPGD, ALDH1A3,
CRLF1, RPS26, AQP2, ACOT13, CYP4B1, CCN2, CDH1, IP6K1, PTGS2, RNF112, AGTR2, PCNP, SHC4, GATA3, MRPL58, ALK, PLOD2, ENO2, LHX1, CRP, UCA1, MKRN1, GUCY2C, NPR1, TMED10,
WDFY2, PAAF1, BMP7, TIPE2, DBH, ETV5, IP6K2, SETD2, AAAS, CTDSP2, SYP, UCN, SALL1, PGRMC1, FOXC1, REEP5, ZBTB14, PTGER1, CHGA, CYS1, INS, AMACR, CD68, P2RX1, DNAH8,
FOXJ2, MKI67, LRRC38, PTER, SEMA4C, LARGE2, ELAVL3, GCG, PIN4, NPPA, CISH, KAT8, ARL2BP, EDA, HNMT, CNN1, GNRH1, RARA, TBX15, SMAD7, CDH16, PTCH1, BCHE, BIN3, ALDH1A2,
DNAJC15, P2RX7, FOXC2, GRHL3, PLXNB2, GCOM1, ROCK2, MRGPRD, AGTR1, FN1, DLG1, ANXA11, SMAD3, NDUFA9, APOLD1, FGFR1, NOTCH1, RNASE7, SPP1, EMX2, TACR1, NAT2, H1-10, SOX9, FOS,
ADAMTS1, ADRA1D, FRAS1, DNTT, PTPRS, NEBL, DEFB1, SUMF1, AHR, ITGA8, FGFRL1, TAGLN, SFRP2, COL5A2, RPS2, STAG2, KCNJ1, WEE1, ROCK1P1, MMRN1, SULT1B1, PTGER2, SLC12A1, FAM120A, WRAP73,
KRT84, B2M, NAGS, CILK1, CD226, FGF7, PTGER3, SCNN1A, PCNA, PRRC2A, P2RX4, PTGES, NPR3, RBFOX1, FOXA1, ANLN, ADRA1B, CYP1A1, CD34, APRT, DSTN, PRSS50, ROCK1, FSTL1, TACR3,
ADCY2, ADRA1A, TIMP1, RRM2B, OGFR, ADAM19, PISD, AGT, IGF1, SLC4A2, ARHGAP32, BMPR1A, RAB27B, ADM, MKKS, GAPDH, CYP1B1, PCBD1, OGDH, TBX6, PLCL1, LGALS13, EMILIN1, NUTM1, PER3,
SOX8, ALPG, ALPL, AFP, ALPP, ITPR2, PER1, EPHB3, ABCC5, MAX, KMT2B, OR10R2, GGT1, RPGRIP1L, EPHA4, CSHL1
